Organism: Homo sapiens
Source: MSigDB 2026.2.Hs, WikiPathways

Members (62):
PAK1, SOS1, NCK1, CHP1, LCK, CDK4, MAP3K14, IL10, PDCD1, CALM1, NFKB1, PLCG1, MAP3K7, CD3D, FYN, NFKBIA, CD8A, ZAP70, LCP2, TNF, MAP2K2, IL4, IL2, MAP2K1, NFATC2,
CSF2, RRAS, ICOS, IL5, PRKCQ, LAT, MAPK9, MAP3K8, MALT1, FOS, PDK1, GRAP2, JUN, CTLA4, AHSA1, CD28, CD40LG, ITK, PTPRC, AKT1, CD4, IKBKB, PTPN6, DLG1, PIK3CA,
GRB2, IKBKG, IFNG, RAF1, CARD11, CHUK, MAP2K7, DAG1, MAPK3, GSK3B, BCL10, CBL

Gene list: WP_T_CELL_ANTIGEN_RECEPTOR_TCR_PATHWAY_DURING_STAPHYLOCOCCUS_AUREUS_INFECTION
T cell antigen receptor TCR pathway during Staphylococcus aureus infection
Exact source: WP3863
